Disease: X-linked hypohidrotic ectodermal dysplasia
Species: Homo sapiens
Database: Orphanet rare diseases and associated genes
Identifier: ORPHA:181
Parent terms: is a Hypohidrotic ectodermal dysplasia

Associated genes (2):
- EDA2R (ectodysplasin A2 receptor): disease-causing germline mutation(s), PMID:22889853
- EDA (ectodysplasin A): disease-causing germline mutation(s)
